SEL1L3 (Homo sapiens): relations recorded in MSigDB transcription factor motif sets

SEL1L3 has its expression controlled by EBF2; ELF1; FOXC1; FOXL1; JUN; LEF1; MAFG; MEIS1; NFE2; NFE2L1; NFE2L2; NFIL3; POU2F1; PRRX2; TAL1; TCF3; TCF4; ZEB1.